Organism: Homo sapiens
Source: LncTarD

Positively regulated targets (1):
- ABCC1 (ATP binding cassette subfamily C member 1 (ABCC1 blood group)): Colorectal cancer, ceRNA(miR-145), chemoresistance(-); PMID 30639170

Negatively regulated targets (1):
- MEG3 (maternally expressed 3): Oral squamous cell carcinoma, cell proliferation(+); PMID 31793142

Regulator (lncRNA or gene): CACS15
